methylthiotransferase activity
Dictyostelium discoideum, Gene Ontology annotations

Catalysis of the addition of a methylthioether group (-SCH3) to a nucleic acid or protein acceptor.

Identifier: GO:0035596
Synonyms: MTTase
Parent terms: is a alkylthioltransferase activity
Child terms with annotated genes: tRNA-2-methylthio-N(6)-dimethylallyladenosine(37) synthase activity (1)
Aspect: molecular function
Evidence codes: IEA electronic annotation

Genes annotated directly (1):
- DDB_G0287079 (hypothetical protein): enables, IEA
